GO term: regulation of exit from mitosis
Species: Candida parapsilosis CDC317
Database: Gene Ontology annotations
Description: Any process involved in the progression from anaphase/telophase to G1 that is associated with a conversion from high to low mitotic CDK activity.
Identifier: GO:0007096
Parent terms: is a regulation of mitotic cell cycle phase transition
Regulates: regulates exit from mitosis
Child terms with annotated genes: positive regulation of exit from mitosis (2)
Aspect: biological process
Evidence codes: IEA electronic annotation

Genes annotated directly (1):
- CPAR2_702230 (Ran guanyl-nucleotide exchange factor): acts upstream of or within, IEA

Further genes annotated to more specific terms (2):
CDC14, CDC28
